Gene list: thiolester hydrolase activity
Species: Homo sapiens
Database: Harmonizome dataset GO Molecular Function Annotations 2015
Description: Catalysis of the reaction: RCO-SR' + H2O = RCOOH + HSR'. This reaction is the hydrolysis of a thiolester bond, an ester formed from a carboxylic acid and a thiol (i.e., RCO-SR'), such as that found in acetyl-coenzyme A. (Gene Ontology, GO_0016790)
Link: http://amigo.geneontology.org/amigo/term/GO:0016790
Set type: molecular function

Genes (26):
- ESD (esterase D)
- ACOT11 (acyl-CoA thioesterase 11)
- THEM4 (thioesterase superfamily member 4)
- ACOT12 (acyl-CoA thioesterase 12)
- ACOT1 (acyl-CoA thioesterase 1)
- ACOT8 (acyl-CoA thioesterase 8)
- ACOT2 (acyl-CoA thioesterase 2)
- PPT1 (palmitoyl-protein thioesterase 1)
- ACSBG2 (acyl-CoA synthetase bubblegum family member 2)
- ACOT13 (acyl-CoA thioesterase 13)
- UFSP2 (UFM1 specific peptidase 2)
- ACOT9 (acyl-CoA thioesterase 9)
- OLAH (oleoyl-ACP hydrolase)
- THEM5 (thioesterase superfamily member 5)
- PNKD (PNKD metallo-beta-lactamase domain containing)
- UFSP1 (UFM1 specific peptidase 1)
- NUDT7 (nudix hydrolase 7)
- FASN (fatty acid synthase)
- HAGH (hydroxyacylglutathione hydrolase)
- PPT2 (palmitoyl-protein thioesterase 2)
- HIBCH (3-hydroxyisobutyryl-CoA hydrolase)
- ACOT7 (acyl-CoA thioesterase 7)
- LYPLA1 (lysophospholipase 1)
- BAAT (bile acid-CoA:amino acid N-acyltransferase)
- ACOT4 (acyl-CoA thioesterase 4)
- GNPAT (glyceronephosphate O-acyltransferase)
